Organism: Homo sapiens
Source: Harmonizome dataset GO Cellular Component Annotations 2025
Set type: cellular component
Association: gene-cellular component associations from curated gene annotations
Measurement: association by literature curation

Genes (27):
TLR3, AP2B1, CLTC, CTSL, AP2A1, LGMN, AP2A2, ABCB6, ATG16L1, SMPD1, RNF167, CLTA, TLR7, CTSK, CTSB, TLR9, TASL, AP2S1, TPCN2, PRKCD, TLR8, CTSS, PCSK9, AP2M1, LDLR,
SLC15A4, TPCN1

Gene set: endolysosome
An transient hybrid organelle formed by fusion of a late endosome with a lysosome, and in which active degradation takes place. (Gene Ontology, GO_0036019)
Link: http://amigo.geneontology.org/amigo/term/GO:0036019
